Disease: immunodeficiency 92
Species: Homo sapiens
Database: Alliance of Genome Resources disease annotations
Description: A primary immunodeficiency disease that is characterized by the onset of recurrent infections in infancy or early childhood and that has material basis in homozygous mutation in the REL gene on chromosome 2p16.
Identifier: DOID:0061062
Synonyms: IMD92
Parent terms: is a autosomal recessive disease; is a primary immunodeficiency disease
Evidence codes: IAGP association of genotype and phenotype

Associated genes (1):
- REL (REL proto-oncogene, NF-kB subunit): implicated, IAGP
